retinitis pigmentosa 56
Mus musculus, Alliance of Genome Resources disease annotations

A retinitis pigmentosa that has material basis in mutation in the IMPG2 gene on chromosome 3q12.3.

Identifier: DOID:0110371
Synonyms: RP56
Parent terms: is a autosomal recessive disease; is a retinitis pigmentosa
Evidence codes: IEA electronic annotation; TAS traceable author statement

Associated genes (1):
- Impg2 (interphotoreceptor matrix proteoglycan 2): implicated, TAS (Impg2<em1Xjz>) PMID:32242237; TAS (Impg2<em2Xjz>) PMID:32242237 | implicated via orthology, IEA based on IMPG2 (Hsa)
